LINC00517
Homo sapiens, Enrichr library lncHUB lncRNA Co-Expression

Set type: genes whose expression correlates most with the named gene across public RNA-seq samples
Resource: https://amp.pharm.mssm.edu/lnchub/

Genes (100):
UTRN, OR5P3, OR1L6, OR13G1, OR51C1, KMT2C, PBOV1, ZNF587B, OR52B6, NBPF10, ZNF717, OR51G1, POTEJ, NBPF14, ANKRD30B, PHC3, SPATA31G1, ANKRD36, OR1L4, GPR21, USF3, GARIN6, POTEG, SPIN2A, DEFB108B,
CPLANE1, OR51T1, ZBED6, ANKRD36B, ADAM20, ATXN1, USP17L7, CEP350, HAPSTR1, TNRC6B, CDR1, POTEM, TAS2R3, OR51B6, OR51F2, KIAA0825, ZNF236, OR51M1, LPP, ASH1L, ZBTB37, OR14K1, ZNF782, PATJ, ANKRD30A,
IQCJ, ZNF814, ELK4, OR51I2, POTEH, CCDC7, POU5F2, OR14A2, TTC6, OR51A2, ZBTB20, ALMS1, DNAH14, NBPF19, STH, OR51A4, ZNF91, BDP1, KIAA1328, POTEF, OR52D1, BRWD1, ERCC6L2, SHPRH, ZNF483,
ZC3H6, ANKRD26, BLTP1, IHO1, GPR52, OR52H1, OR51S1, ATXN7, MBD5, GPATCH2L, NBPF26, POTED, OR51F1, ZNF407, VPS13B, TAS2R30, OR9A2, POTEI, OR5P2, NFIA, UBN2, ZNF519, NOTCH2NLA, TAS2R4, GREB1L
